Organism: Mus musculus
Source: Mouse Genome Informatics, Mammalian Phenotype annotations of single-gene genotypes

Genes whose perturbation gives this phenotype (2):
- Lmf1 (lipase maturation factor 1): Lmf1<cld>/Lmf1<cld> PMID:6857276
- Plvap (plasmalemma vesicle associated protein): Plvap<tm1.2Rvst>/Plvap<tm1.2Rvst> PMID:23237953

Phenotype: hyperchylomicronemia
increased plasma concentrations of chylomicrons, the large lipid droplet (up to 100 mm in diameter) of reprocessed lipid synthesized in epithelial cells of the small intestine and containing triacylglycerols, cholesterol esters, and several apolipoproteins
Identifier: MP:0009699
Synonyms: hyperchylomicronaemia; increased circulating chylomicron numbers
Parent terms: is a abnormal circulating lipoprotein level
